Gene set: hsa-miR-4735-3p
Species: Homo sapiens
Database: Harmonizome dataset TargetScan Predicted Nonconserved microRNA Targets
Link: http://www.targetscan.org/cgi-bin/targetscan/vert_70/targetscan.cgi?mirg=hsa-miR-4735-3p
Set type: microRNA
Association: target gene-microRNA associations predicted using nonconserved miRNA seed sequences
Measurement: association by computational motif search

Genes (215):
RAB9A, NR1I2, TBC1D9B, PNLIPRP3, CHRM2, NAAA, QKI, CA13, RAD51AP1, TOR1B, TMEM150C, GLRB, DCLRE1C, CAD, CCR2, BCKDK, SMKR1, VPS13A, KLHL42, KRTAP1-1, ADGRF3, FBP1, PRKACB, RAB5A, MASP1,
AGFG1, RNASE9, ESCO2, DNAI1, MAPDA, MMP15, BEX1, SULT1C2, TIAL1, MEP1A, SLC39A3, HCFC2, AQP3, EYA4, HADHA, SLC30A7, PASK, CCDC69, CEP68, RFC4, ABCC3, ADPRH, TRPC4, GPR158, ZNF662,
ARC, ZBTB3, GCM2, IL10RB, EPB41L5, USP35, ADAMTS18, EFS, ACSL3, SLC22A8, RASSF3, FCMR, CA12, SFTPB, PLLP, RNASEL, PCYT1A, CBX2, MYO1H, ZNF317, RBBP8, TRMT61A, PAX6, GNL1, SHC3,
SMCO1, BIVM, SEC23IP, KCNS2, NKIRAS1, CPXM1, IPMK, MMP8, ASPH, NCR3LG1, HNMT, TRAF5, ZNF501, CYP4F11, KLF6, CEP57, PCID2, KCNH8, PLA2G1B, BEND6, RNF145, TKFC, IFNA1, LY75-CD302, HMGN2,
STAT6, LACTB2, KMT5B, VAT1L, PATJ, ARB2A, HEXIM1, AP3S1, GTF2H5, CYP39A1, ATXN7, WASF3, CD302, UBASH3B, POLR3F, RFLNA, ELK4, SLC35B4, PPP6C, TOMM70, TRIQK, LOC100506388, AS3MT, PDGFRB, ZNF365,
HHIPL2, ATL2, TMCC3, TMEM132E-DT, TGFBR3, ZNF664-RFLNA, MIGA1, OR9Q2, TMEM106A, TXK, LETM1, DSG4, OPRL1, ST8SIA4, GUCY1A1, RAD51B, FERMT1, FKTN, RPS6KA5, CEP72, SIRPB1, DCUN1D4, CBLN2, LINC02693, GMPR,
VPS13D, PCTP, PCMTD2, SREBF1, NPL, TTC8, IDH3G, MCRIP2, SLC41A1, PUS7L, SEC16A, SEC63, TRAF6, ARL15, NDUFS1, OGA, CYP19A1, CAMK2N1, PAPSS2, ZNF709, GIT2, RIMS2, KRTAP4-3, DSC1, TMEM230,
SMIM13, ZNF536, FANCI, KAAG1, ZNF551, PIK3C2A, SPRN, PCSK1, DYNLT5, PLRG1, MGME1, PDGFC, PRR23A, MYO5C, ZNF619, EOLA2, AJUBA, SYNGR3, SLC39A8, CASP7, PCDHB4, NTAN1, CASP4, CA8, ARPIN-AP3S2,
AP3S2, FBP2, PRDX3, NEDD9, NDUFAF5, ACAD11, SP100, GPAM, ANXA7, SHISA3, SLC40A1, DCPH1, KRTAP24-1, SLC25A27, SRP19
